Gene list: macromolecular complex (part 2 of 2)
Species: Homo sapiens
Database: Harmonizome dataset GO Cellular Component Annotations 2015
Description: A stable assembly of two or more macromolecules, i.e. proteins, nucleic acids, carbohydrates or lipids, in which the constituent parts function together. (Gene Ontology, GO_0032991)
Link: http://amigo.geneontology.org/amigo/term/GO:0032991
Set type: cellular component

Genes, continued:
LOC102724334 LOX LOXL4 LPIN1 LPL LPXN LRP1 LRP1B LRP2 LRP4 LRP5 LRP6 LRP8 LRPPRC LRRC26 LRRC49 LRRC8A LRRN3 LRRTM4 LRWD1 LSM1 LSM10 LSM11 LSM14A LSM14B
LSM2 LSM3 LSM4 LSM5 LSM6 LSM7 LSM8 LSR LTBP1 LUC7L LUC7L2 LUC7L3 LUM LY96 LYN LZTFL1 LZTS2 MACF1 MACROH2A1 MACROH2A2 MAD1L1 MAD2L1 MAD2L2 MAEL MAF
MAFB MAGED1 MAGEE1 MAGI2 MAGOH MAGOHB MAGT1 MALT1 MAML1 MAP10 MAP1A MAP1B MAP1LC3A MAP1LC3B MAP1LC3B2 MAP1LC3C MAP1S MAP2 MAP2K1 MAP2K2 MAP3K11 MAP3K13 MAP3K5 MAP3K7 MAP4
MAP6 MAP6D1 MAP7 MAP7D1 MAP7D2 MAP7D3 MAP9 MAPK1 MAPK8IP2 MAPRE1 MAPT MARCO MARK2 MAT2A MAT2B MAU2 MAX MBD1 MBD2 MBD3 MBD4 MBIP MBL2 MBNL1 MCL1
MCM2 MCM3 MCM3AP MCM4 MCM5 MCM6 MCM7 MCM8 MCM9 MCMBP MCOLN1 MCRS1 MCTS1 MCU MCUB MDM2 MEAF6 MECOM MECP2 MED1 MED10 MED11 MED12 MED12L MED13
MED13L MED14 MED15 MED16 MED17 MED18 MED19 MED20 MED21 MED22 MED23 MED24 MED26 MED27 MED28 MED29 MED30 MED31 MED4 MED6 MED7 MED8 MED9 MEF2A MEF2C
MEFV MEIS1 MEN1 MEP1A METAP1 METTL1 METTL14 METTL17 METTL3 MEX3A MEX3B MGA MIB2 MICAL1 MICU1 MICU2 MID1 MID1IP1 MID2 MIER1 MIS12 MITF MIXL1 MKRN3 MKS1
MLH1 MLH3 MLLT1 MLLT3 MLXIPL MMGT1 MMS19 MMS22L MNAT1 MNS1 MOCS1 MOCS2 MORF4L1 MOV10 MPHOSPH10 MPHOSPH6 MPHOSPH8 MPP7 MPV17L2 MR1 MRE11 MREG MRGBP MRPL1 MRPL10
MRPL11 MRPL12 MRPL13 MRPL14 MRPL15 MRPL16 MRPL17 MRPL18 MRPL19 MRPL2 MRPL20 MRPL21 MRPL22 MRPL23 MRPL24 MRPL27 MRPL28 MRPL3 MRPL30 MRPL32 MRPL33 MRPL34 MRPL35 MRPL36 MRPL37
MRPL38 MRPL39 MRPL4 MRPL40 MRPL41 MRPL42 MRPL43 MRPL44 MRPL46 MRPL47 MRPL48 MRPL49 MRPL50 MRPL51 MRPL52 MRPL53 MRPL54 MRPL55 MRPL57 MRPL58 MRPL9 MRPS10 MRPS11 MRPS12 MRPS14
MRPS15 MRPS16 MRPS17 MRPS18A MRPS18B MRPS18C MRPS2 MRPS21 MRPS22 MRPS23 MRPS24 MRPS25 MRPS26 MRPS27 MRPS28 MRPS30 MRPS31 MRPS33 MRPS34 MRPS35 MRPS5 MRPS6 MRPS7 MRPS9 MS4A2
MSH2 MSH3 MSH4 MSH5 MSH6 MSI1 MSI2 MSL1 MSL2 MSL3 MSR1 MSX1 MSX2 MT-ATP6 MT-ATP8 MT-CO1 MT-CO2 MT-CO3 MT-CYB MT-ND1 MT-ND2 MT-ND3 MT-ND4 MT-ND4L MT-ND5
MTA1 MTA2 MTBP MTERF4 MTF2 MTG1 MTG2 MTNR1A MTOR MTPN MTREX MTTP MTUS1 MTUS2 MUC1 MUSK MVB12A MVB12B MVP MX2 MYBBP1A MYBL2 MYBPC1 MYBPC2 MYBPC3
MYBPH MYC MYCN MYF5 MYF6 MYH1 MYH10 MYH11 MYH13 MYH14 MYH15 MYH2 MYH3 MYH4 MYH6 MYH7 MYH7B MYH8 MYH9 MYL1 MYL11 MYL12A MYL12B MYL2 MYL3
MYL4 MYL5 MYL6 MYL6B MYL7 MYL9 MYO10 MYO15A MYO16 MYO18A MYO18B MYO19 MYO1A MYO1B MYO1C MYO1D MYO1E MYO1F MYO1G MYO3A MYO3B MYO5A MYO5B MYO5C MYO6
MYO7A MYO7B MYO9A MYO9B MYOD1 MYOG MYOM1 MYOM2 MYRIP MZB1 MZT1 MZT2A MZT2B N4BP2L2 NAA10 NAA11 NAA15 NAA16 NAA20 NAA30 NAA35 NAA38 NAA50 NABP1 NABP2
NACC2 NAF1 NAIP NANOS2 NANOS3 NAPA NAPB NAPG NARF NASP NAT16 NAT9 NAV1 NBN NCALD NCAPD2 NCAPD3 NCAPG NCAPH NCBP1 NCBP2 NCF1 NCF2 NCF4 NCK1
NCKAP1 NCKAP1L NCKIPSD NCOA1 NCOA6 NCOR1 NCOR2 NCR1 NDC1 NDC80 NDE1 NDEL1 NDRG1 NDUFA1 NDUFA10 NDUFA11 NDUFA12 NDUFA13 NDUFA2 NDUFA3 NDUFA5 NDUFA6 NDUFA7 NDUFA8 NDUFA9
NDUFAB1 NDUFAF1 NDUFB1 NDUFB10 NDUFB11 NDUFB2 NDUFB3 NDUFB4 NDUFB5 NDUFB6 NDUFB7 NDUFB8 NDUFB9 NDUFC1 NDUFC2 NDUFS1 NDUFS2 NDUFS3 NDUFS4 NDUFS5 NDUFS6 NDUFS7 NDUFS8 NDUFV1 NDUFV2
NDUFV3 NECAP1 NECAP2 NECTIN1 NEDD4 NEFH NEFL NEFM NEIL2 NEK10 NEK2 NEK6 NEK7 NELFA NELFB NELFCD NELFE NES NETO1 NETO2 NEURL2 NEUROD1 NEXMIF NFATC1 NFATC2
NFATC4 NFE2L2 NFKB1 NFKB2 NFKBIA NFRKB NFYA NFYB NFYC NGDN NHEJ1 NHERF4 NHLH2 NHP2 NICN1 NIN NINL NIPBL NKD1 NKX2-1 NKX2-5 NLGN1 NLRC4 NLRP1 NLRP3
NLRP5 NOC4L NOCT NOD2 NOL11 NOL6 NOP10 NOP14 NOP56 NOP58 NOS1 NOS1AP NOTCH1 NOTCH2 NOTCH3 NOX1 NOX3 NOX4 NOXA1 NOXO1 NPAS2 NPAS4 NPHS1 NPHS2 NPM1
NPM2 NPNT NPPB NPR1 NR0B1 NR0B2 NR1D1 NR1H3 NR1H4 NR2E3 NR3C2 NR4A3 NR6A1 NRIP1 NRP1 NRP2 NSA2 NSL1 NSMCE1 NSMCE2 NSMCE3 NSMCE4A NSMF NSRP1 NSUN4
NT5DC3 NTRK1 NTRK2 NTRK3 NUAK1 NUAK2 NUCLEOLIN NUDC NUDCD2 NUDT21 NUF2 NUFIP1 NUFIP2 NUMA1 NUP107 NUP133 NUP153 NUP155 NUP160 NUP188 NUP205 NUP210 NUP214 NUP35 NUP37
NUP42 NUP43 NUP50 NUP54 NUP58 NUP62 NUP62CL NUP85 NUP88 NUP93 NUP98 NUSAP1 NUTF2 NXF1 NXF3 NXT1 OBSL1 ODAD1 ODF2 OGDH OGDHL OGFOD1 OGT OIP5 OLFM1
OLFM2 OLFM3 OLR1 ONECUT3 OOEP OR2A4 ORAI1 ORC1 ORC2 ORC3 ORC4 ORC5 ORC6 ORMDL3 OS9 OSGEP OSGEPL1 OSMR OSTC OTOL1 OTULIN OTX2 OXA1L P2RX1 P2RX2
P2RX3 P2RX7 P3H1 P4HA1 P4HA2 P4HB PA2G4 PAAF1 PABPC1 PABPC4 PABPN1 PADI2 PAF1 PAFAH1B1 PAGR1 PAK1 PALLD PALS1 PAM16 PAN2 PAN3 PANK1 PANX1 PARD3 PARD6A
PARD6B PARD6G PARK7 PARP1 PARP4 PARPBP PATJ PATL1 PATL2 PAWR PAX2 PAX6 PAXIP1 PBRM1 PBX1 PBX2 PBX3 PBXIP1 PCBP1 PCBP2 PCBP3 PCBP4 PCF11 PCGF1 PCGF2
PCGF3 PCGF5 PCGF6 PCM1 PCNA PCNT PCYOX1 PDCD7 PDE3B PDE4B PDE4D PDHA1 PDHB PDIA6 PDK1 PDK2 PDLIM1 PDRG1 PDS5A PDS5B PDSS1 PDSS2 PEA15 PELP1 PES1
PEX11A PEX11B PEX11G PEX14 PEX19 PEX2 PEX3 PEX5 PEX5L PFDN1 PFDN2 PFDN4 PFDN5 PFDN6 PFKFB1 PFKL PFKM PGGT1B PGM5 PHB2 PHC1 PHC2 PHC3 PHF1 PHF10
PHF12 PHF19 PHF2 PHF20 PHF21A PHF5A PHF6 PHKA2 PHKB PHKG1 PHKG2 PHOX2A PHOX2B PI4K2A PICALM PIGA PIGC PIGH PIGK PIGP PIGQ PIGR PIGS PIGT PIGU
PIGY PIH1D1 PIK3C2A PIK3C2B PIK3C2G PIK3C3 PIK3CA PIK3CB PIK3CD PIK3CG PIK3R1 PIK3R2 PIK3R3 PIK3R4 PIK3R5 PIK3R6 PINK1 PINX1 PIP5K1A PITX1 PITX2 PIWIL1 PIWIL2 PIWIL4 PKD1
PKD1L1 PKD1L3 PKD2 PKD2L1 PKNOX1 PKP1 PKP2 PKP4 PLA2G7 PLA2R1 PLCB1 PLCB3 PLCG1 PLEKHA2 PLK1 PLN PLRG1 PLXDC1 PLXNA1 PLXNA2 PLXNA3 PLXNA4 PLXNB1 PMS1 PMS2
PNN PNPT1 PNRC2 POGZ POLA1 POLA2 POLB POLD1 POLD3 POLDIP3 POLE POLE2 POLE3 POLE4 POLG POLR1A POLR1B POLR1C POLR1D POLR1E POLR1F POLR1G POLR1H POLR2A POLR2B
POLR2C POLR2D POLR2E POLR2F POLR2G POLR2H POLR2I POLR2J POLR2K POLR2L POLR2M POLR3A POLR3B POLR3C POLR3D POLR3F POLR3G POLR3GL POLR3H POLR3K POM121 PON1 POP1 POP4 POP5
POP7 PORCN POT1 POU2F1 POU2F3 POU3F1 POU3F2 POU4F1 PPARG PPARGC1A PPARGC1B PPIB PPIE PPIF PPIH PPIL1 PPIL3 PPM1A PPM1E PPM1F PPP1CA PPP1CB PPP1CC PPP1R10 PPP1R12A
PPP1R15A PPP1R3B PPP1R8 PPP1R9B PPP2CA PPP2CB PPP2R1A PPP2R2A PPP2R2B PPP2R2C PPP2R2D PPP2R3A PPP2R5A PPP2R5B PPP2R5C PPP2R5D PPP2R5E PPP3CA PPP3CB PPP3R1 PPP4C PPP4R1 PPP4R2 PPP4R3A PPP4R3B
PPP4R4 PPWD1 PQBP1 PRC1 PRDM16 PRDX1 PRDX3 PRELID1 PRIM1 PRIM2 PRKAA1 PRKAA2 PRKAB1 PRKAB2 PRKACA PRKACB PRKAG1 PRKAG2 PRKAG3 PRKAR1A PRKAR1B PRKAR2A PRKAR2B PRKCI PRKCZ
PRKDC PRKN PRM1 PRM2 PRMT2 PRMT3 PRMT5 PROP1 PRP4K PRPF18 PRPF19 PRPF3 PRPF31 PRPF38A PRPF38B PRPF4 PRPF6 PRPF8 PRPH PRPS2 PRPSAP1 PRPSAP2 PRR5 PRR5L PSEN1
PSEN2 PSENEN PSIP1 PSMA1 PSMA2 PSMA3 PSMA4 PSMA5 PSMA6 PSMA7 PSMA8 PSMB1 PSMB10 PSMB11 PSMB2 PSMB3 PSMB4 PSMB5 PSMB6 PSMB7 PSMB8 PSMB9 PSMC1 PSMC2 PSMC3
PSMC4 PSMC5 PSMC6 PSMD1 PSMD10 PSMD11 PSMD12 PSMD13 PSMD14 PSMD2 PSMD3 PSMD4 PSMD5 PSMD6 PSMD7 PSMD8 PSMD9 PSME1 PSME2 PSME3 PSME4 PSMF1 PSRC1 PTBP2 PTF1A
PTGES3 PTGS2 PTH1R PTK2B PTPA PTPN11 PTPN12 PTPN20 PTPN6 PTPRA PTPRB PTPRN2 PUF60 PUM2 PURA PURB PUS1 PVALB PXMP2 PXN PYCARD PYDC1 PYM1 PYURF QRSL1
R3HCC1L RAB10 RAB11A RAB3A RAB3GAP1 RAB3GAP2 RAB5A RAB7A RABGAP1 RABGGTA RABGGTB RAC1 RAC2 RAC3 RACGAP1 RACK1 RAD1 RAD18 RAD21 RAD21L1 RAD23A RAD23B RAD50 RAD51B RAD51C
RAD51D RAD9A RAD9B RADIL RAE1 RALB RALY RAMAC RAMP1 RAMP2 RAMP3 RAN RANBP10 RANBP17 RANBP2 RANBP9 RANGAP1 RAP1A RAPGEF2 RAPGEF3 RAPGEF4 RARA RARG RARS1 RASGRP3
RASSF1 RASSF3 RASSF5 RB1 RB1CC1 RBBP4 RBBP5 RBBP7 RBBP8 RBCK1 RBL1 RBL2 RBM17 RBM22 RBM25 RBM28 RBM3 RBM4 RBM5 RBM8A RBMX RBMXL1 RBMXL2 RBP4 RBPJ
RBPJL RBX1 RC3H1 RC3H2 RCC1 RCC2 RCHY1 RCOR1 RCOR2 RCSD1 REC8 RECQL5 REEP2 REEP3 REEP4 REL RELA RELB REPIN1 RERE REST RET REV3L RFC1 RFC2
RFC3 RFC4 RFC5 RFFL RFTN1 RFX3 RGP1 RGPD8 RGS11 RGS14 RGS19 RGS4 RGS6 RGS7 RGS9 RHEB RHOQ RHOU RIC1 RICTOR RILP RING1 RIOX2 RIPK1 RIPK2
RIPK3 RLIM RMDN1 RMDN2 RMDN3 RNASEH2A RNASEH2B RNASEH2C RNF11 RNF111 RNF144B RNF168 RNF2 RNF20 RNF31 RNF40 RNF7 RNF8 RNH1 RNMT RNPC3 RNPS1 RO60 ROCK2 ROR1
RP1 RP9 RPA1 RPA2 RPA3 RPA4 RPAP2 RPF1 RPH3A RPL10 RPL10A RPL10L RPL11 RPL12 RPL13 RPL13A RPL14 RPL15 RPL18 RPL18A RPL19 RPL21 RPL22 RPL22L1 RPL23
RPL23A RPL24 RPL26 RPL26L1 RPL27 RPL27A RPL28 RPL29 RPL3 RPL30 RPL31 RPL32 RPL34 RPL35 RPL35A RPL36 RPL36A RPL36AL RPL37 RPL37A RPL38 RPL39 RPL39L RPL3L RPL4
RPL41 RPL5 RPL6 RPL7 RPL7A RPL7L1 RPL8 RPL9 RPLP0 RPLP1 RPLP2 RPN1 RPN2 RPP30 RPP38 RPP40 RPRD1A RPRD1B RPRD2 RPS10 RPS11 RPS12 RPS13 RPS14 RPS15
RPS15A RPS16 RPS17 RPS18 RPS19 RPS2 RPS20 RPS21 RPS23 RPS24 RPS25 RPS27 RPS27A RPS27L RPS28 RPS29 RPS3 RPS3A RPS4X RPS4Y1 RPS4Y2 RPS5 RPS6 RPS6KL1 RPS7
RPS8 RPS9 RPSA RPTOR RRAGA RRAGB RRAGC RRAGD RRBP1 RRP1 RRP1B RRP36 RRP7A RRP8 RRP9 RSF1 RSPH4A RTCB RTF1 RTRAF RUNX2 RUNX3 RUSC1 RUVBL1 RUVBL2
RXRA RYBP RYR1 RYR2 RYR3 S100A1 SAA1 SAA2 SAA4 SACM1L SAE1 SALL1 SALL2 SALL4 SAMM50 SAP130 SAP18 SAP30 SARM1 SARNP SART1 SART3 SASH1 SATB1 SATB2
SCAF8 SCAMP5 SCAP SCARA3 SCFD1 SCIN SCLT1 SCML2 SCN10A SCN11A SCN1A SCN1B SCN2A SCN2B SCN3A SCN3B SCN4A SCN4B SCN5A SCN7A SCN8A SCN9A SCNN1A SCNN1B SCNN1G
SCP2 SCRIB SCRT2 SCTR SCX SCYL1 SDC1 SDCBP SDHA SDHB SDHC SDHD SEC13 SEC22A SEC22C SEC23A SEC23B SEC24A SEC24B SEC24C SEC24D SEC31A SEC31B SEC61B SECISBP2
SEH1L SELENOS SEM1 SENP2 SENP3 SEPTIN12 SEPTIN2 SEPTIN6 SEPTIN7 SEPTIN9 SERP1 SERPINA5 SERPINB6 SERPINF2 SESTD1 SET SETD1A SETD1B SETD3 SETDB1 SF1 SF3A1 SF3A2 SF3A3 SF3B1
SF3B2 SF3B3 SF3B4 SF3B5 SF3B6 SFPQ SFR1 SFTPA1 SFTPA2 SFTPD SGCA SGCB SGCD SGCE SGCG SGCZ SGF29 SGIP1 SGO1 SGO2 SH2B2 SH3GL1 SH3PXD2A SH3PXD2B SHANK1
SHANK2 SHARPIN SHC1 SHISA6 SHISA9 SHOC2 SHPRH SHROOM1 SHROOM2 SHROOM3 SHROOM4 SIAH1 SIGLEC15 SIN3A SIN3B SINHCAF SIPA1 SIRT1 SIRT2 SIRT6 SIRT7 SIX1 SKA1 SKA2 SKA3
SKI SKIC2 SKIC3 SKIC8 SKIL SKOR1 SKP1 SKP2 SLBP SLC10A2 SLC11A2 SLC1A4 SLC22A6 SLC25A5 SLC25A6 SLC26A6 SLC27A5 SLC38A9 SLC51A SLC51B SLC8A3 SLC9A1 SLF2 SLIRP SLITRK5
SLU7 SLX4 SMAD1 SMAD2 SMAD3 SMAD4 SMAD5 SMAD6 SMAD7 SMAD9 SMARCA1 SMARCA2 SMARCA4 SMARCA5 SMARCAD1 SMARCAL1 SMARCB1 SMARCC1 SMARCC2 SMARCD1 SMARCD2 SMARCD3 SMARCE1 SMC1A SMC1B
SMC2 SMC3 SMC4 SMC5 SMC6 SMDT1 SMG6 SMNDC1 SMURF2 SNAI2 SNAI3 SNAP23 SNAP25 SNAP29 SNAP47 SNAPC4 SNAPIN SNCA SND1 SNF8 SNPH SNRNP200 SNRNP25 SNRNP27 SNRNP35
SNRNP40 SNRNP48 SNRNP70 SNRPA SNRPA1 SNRPB SNRPB2 SNRPC SNRPD1 SNRPD2 SNRPD3 SNRPE SNRPF SNRPG SNRPN SNTA1 SNTB1 SNTB2 SNTG1 SNTG2 SNU13 SNUPN SNW1 SNX1 SNX17
SNX2 SNX27 SNX3 SNX31 SNX4 SNX5 SNX6 SNX8 SOD1 SORBS1 SORL1 SOX12 SOX14 SOX15 SOX17 SOX18 SOX2 SOX4 SOX5 SOX8 SOX9 SP1 SP100 SP3 SPACA9
SPAG17 SPAG5 SPAG6 SPAST SPATS2L SPC24 SPC25 SPCS1 SPCS2 SPCS3 SPDL1 SPECC1L SPEN SPI1 SPOP SPOPL SPOUT1 SPP2 SPRY2 SPTB SPTBN1 SPTBN5 SPTLC1 SPTLC2 SPTLC3
SPTSSA SPTSSB SQSTM1 SRA1 SRC SRCAP SREBF1 SREBF2 SREK1 SRF SRFBP1 SRP14 SRP19 SRP54 SRP68 SRP72 SRP9 SRPRA SRPRB SRRM1 SRRM2 SRSF1 SRSF2 SS18 SS18L1
SSB SSBP3 SSPN SSR3 SSR4 SSX2IP ST13 STAG1 STAG2 STAG3 STAP1 STARD9 STAT1 STAT6 STAU1 STAU2 STIM1 STK11 STK38 STMN1 STN1 STOML2 STON2 STRA13 STRA6
STRAP STRN STRN3 STRN4 STT3A STT3B STUB1 STX10 STX11 STX12 STX16 STX17 STX18 STX19 STX1A STX1B STX2 STX3 STX4 STX5 STX6 STX7 STX8 STXBP1 STXBP2
STXBP5 SUB1 SUCLG1 SUCLG2 SUDS3 SUGP1 SUGT1 SUMO1 SUMO3 SUN1 SUN2 SUN3 SUPT20H SUPT20HL2 SUPT3H SUPT4H1 SUPT5H SUPT7L SUPV3L1 SUV39H1 SUV39H2 SUZ12 SVIL SVIP SWI5
SWSAP1 SYBU SYF2 SYK SYNC SYNCRIP SYNE1 SYNE2 SYNE3 SYNE4 SYNJ1 SYNM SYNRG SYP SYT1 TAB1 TADA1 TADA2A TADA2B TADA3 TAF1 TAF10 TAF11 TAF12 TAF13
TAF1A TAF1B TAF1D TAF1L TAF2 TAF3 TAF4 TAF4B TAF5 TAF5L TAF6 TAF6L TAF7 TAF7L TAF8 TAF9 TAF9B TAL1 TAOK2 TAP1 TAP2 TAPBP TARBP2 TAS1R2 TAS1R3
TBC1D5 TBCA TBCB TBCC TBCD TBCE TBL1X TBL1XR1 TBL1Y TBL3 TBP TBPL1 TBX15 TBX2 TBX5 TBXT TCEA2 TCF12 TCF3 TCF4 TCF7 TCF7L1 TCF7L2 TCHP TCIRG1
TCP1 TCP11L1 TCTN1 TCTN2 TDRD1 TDRD3 TDRD5 TDRD6 TDRD7 TDRD9 TDRKH TEAD2 TEAD3 TEFM TEK TEKT1 TEKT2 TEKT3 TEKT4 TEKT5 TELO2 TEN1 TENT2 TEP1 TERF1
TERF2 TERF2IP TERT TES TESPA1 TEX10 TEX14 TFAP2D TFAP4 TFDP1 TFDP2 TFDP3 TFIP11 TFPT TGFBR1 TGFBR2 TGFBR3 TGS1 THBS1 THEMIS THOC1 THOC2 THOC3 THOC5 THOC6
THOC7 THRAP3 THRB TIA1 TIAL1 TICAM1 TIMELESS TIMM10 TIMM10B TIMM13 TIMM17A TIMM17B TIMM21 TIMM23 TIMM50 TIMM8B TIMM9 TINF2 TIPIN TLE1 TLE6 TLK2 TLR1 TLR2 TLR4
TLR6 TLR7 TM7SF2 TMED10 TMED3 TMEM102 TMEM115 TMEM17 TMEM214 TMEM216 TMEM231 TMEM33 TMEM67 TMOD1 TMPO TNFAIP1 TNFAIP2 TNFRSF1A TNK2 TNKS TNNC1 TNNC2 TNNI1 TNNI2 TNNI3
TNNT1 TNNT2 TNNT3 TNP1 TNP2 TNRC18 TNRC6A TNRC6B TNXB TOB1 TOLLIP TOMM20 TOMM20L TOMM22 TOMM40 TOMM40L TOMM5 TOMM6 TOMM7 TOMM70 TONSL TOP1 TOP1MT TOP2A TOP2B
TOPORS TOX4 TP53 TP53BP1 TP53RK TP63 TP73 TPGS1 TPGS2 TPM1 TPM3 TPM4 TPPP TPPP3 TPR TPT1 TPX2 TRADD TRAF2 TRAF3 TRAF5 TRAF6 TRAF7 TRAPPC1 TRAPPC10
TRAPPC4 TRAPPC5 TRAPPC8 TRAT1 TRDN TRIAP1 TRIL TRIM21 TRIM24 TRIM27 TRIM28 TRIM32 TRIM37 TRIM40 TRIM5 TRIM54 TRIM55 TRIM63 TRIM71 TRIP6 TRMT112 TRMT61A TRMT61B TRNP1 TRPC1
TRPC4 TRPC4AP TRPC5 TRPV3 TRPV4 TRRAP TSC1 TSC2 TSEN2 TSEN34 TSG101 TSHR TSLIG1 TSLIG2 TSLIG3A TSLIG3B TSNARE1 TSPAN17 TSPAN32 TTC21B TTC8 TTF2 TTI1 TTLL1 TTLL3
TTLL9 TTR TTYH1 TTYH2 TTYH3 TUBA1A TUBA1B TUBA1C TUBA3E TUBA4A TUBAL3 TUBB TUBB1 TUBB2A TUBB2B TUBB3 TUBB4A TUBB4B TUBB6 TUBB8 TUBD1 TUBE1 TUBG1 TUBG2 TUBGCP2
TUBGCP3 TUBGCP4 TUBGCP5 TUBGCP6 TULP3 TUSC3 TUT1 TWIST2 TXNL1 TXNL4A TXNL4B U2AF1L4 U2AF2 UACA UBA1 UBA2 UBA52 UBAP1 UBAP2L UBE2A UBE2B UBE2C UBE2D1 UBE2D2 UBE2E1
UBE2I UBE2L3 UBE2N UBE2S UBE2U UBE2V2 UBE3A UBE3C UBE4A UBE4B UBL4A UBQLN1 UBQLN4 UBR1 UBR2 UBXN1 UBXN7 UCHL5 UGT1A1 UGT3A1 UHMK1 UHRF1 UHRF2 UIMC1 ULK1
ULK2 ULK3 UNC119 UPF1 UPF2 UPF3A UPF3B UPP2 UQCR10 UQCRB UQCRC1 UQCRC2 UQCRFS1 URI1 USF1 USH2A USP14 USP22 USP28 USP3 USP33 USP39 USP47 USP51 UTP11
UTP14A UTP14C UTP15 UTP18 UTP20 UTP23 UTP25 UTP3 UTP4 UTP6 UTRN UVRAG UXT VAC14 VAMP1 VAMP2 VAMP3 VAMP4 VAMP5 VAMP7 VAMP8 VBP1 VCAM1 VCL VCP
VDAC1 VDAC2 VDAC3 VDR VEZT VIM VIPAS39 VIPR1 VLDLR VMA21 VPS11 VPS16 VPS18 VPS25 VPS26A VPS26B VPS28 VPS29 VPS33A VPS33B VPS35 VPS37A VPS37B VPS37C VPS37D
VPS39 VPS41 VPS4A VPS51 VPS53 VPS54 VPS72 VTI1A VTI1B VTN VWC2 VWC2L WAC WAPL WASF1 WASF2 WASHC1 WASHC2A WASHC2C WASHC3 WASHC4 WASHC5 WBP2 WBP4 WDFY3
WDR1 WDR12 WDR19 WDR3 WDR33 WDR35 WDR36 WDR46 WDR47 WDR5 WDR6 WDR77 WDR82 WDR83 WHAMM WHRN WIPF1 WIPI2 WRAP53 WRN WTAP WTIP WWC1 WWOX WWP1
WWP2 WWTR1 XAB2 XIAP XPA XPC XPO1 XPO7 XPOT XRCC2 XRCC3 XRCC4 XRCC5 XRCC6 XRN1 YAP1 YBX1 YBX2 YBX3 YEATS2 YEATS4 YES1 YKT6 YTHDF2 YWHAB
YWHAE YWHAZ YY1 ZAP70 ZBTB16 ZC3H11A ZC3H12D ZC3H8 ZCCHC17 ZCCHC8 ZCRB1 ZDHHC9 ZEB1 ZER1 ZFAND2A ZFHX3 ZFP36 ZFP42 ZFP57 ZFPM1 ZMAT5 ZNF207 ZNF217 ZNF224 ZNF326
ZNF335 ZNF350 ZNF385A ZNF703 ZNF768 ZNHIT1 ZNHIT6 ZPBP ZPBP2 ZPR1 ZRSR2 ZSWIM7 ZW10 ZWILCH ZWINT ZZZ3
